Organism: Nakaseomyces glabratus CBS 138
Source: Gene Ontology annotations
Aspect: molecular function
Evidence codes: IEA electronic annotation

Genes annotated directly (1):
- CAGL0D01320g: enables, IEA

GO term: non-membrane spanning protein tyrosine phosphatase activity
Catalysis of the reaction: non-membrane spanning protein tyrosine phosphate + H2O = non-membrane spanning protein tyrosine + phosphate.
Identifier: GO:0004726
Parent terms: is a protein tyrosine phosphatase activity
